Organism: Drosophila melanogaster
Source: Alliance of Genome Resources curated wild-type expression

Genes expressed here (1):
- Root (Rootletin): (late embryonic stage, immunohistochemistry) PMID:26483560

Structure: v''esB neuron
Sensory PNS neuron of embryonic/larval prothoracic segment (Dambly-Chaudiere and Ghysen, 1986) that innervates a papillar sensilla. It lies on the anterior border, dorsal to v''esA.
Identifier: FBbt:00002053
Synonyms: larval prothoracic v''esB neuron
Parent terms: is a prothoracic neuron; is a larval segmental nerve sensory neuron; is a prothoracic posterior fascicle neuron; is a sensory neuron of campaniform sensillum; is a larval external sense organ sensory neuron
